Organism: Homo sapiens
Source: Probes & Drugs

Targets (15):
- MAPT (microtubule associated protein tau): biochemical pActivity 4.5
- MEN1 (menin 1): biochemical pActivity 4.4
- KMT2A (lysine methyltransferase 2A): biochemical pActivity 4.4
- HPGD (15-hydroxyprostaglandin dehydrogenase): biochemical pActivity 4.55
- ALOX15 (arachidonate 15-lipoxygenase): biochemical pActivity 4.8
- ALDH1A1 (aldehyde dehydrogenase 1 family member A1): biochemical pActivity 4.45
- GAA (alpha glucosidase): biochemical pActivity 4.65
- MAPK1 (mitogen-activated protein kinase 1): biochemical pActivity 4.5
- CASP1 (caspase 1): biochemical pActivity 4.5
- AMPC: biochemical pActivity 4.5
- HSD17B10 (hydroxysteroid 17-beta dehydrogenase 10): biochemical pActivity 4.5
- CASP7 (caspase 7): biochemical pActivity 4.5
- KDM4E (lysine demethylase 4E): biochemical pActivity 4.45
- TGR: biochemical pActivity 4.35
- FBXO3 (F-box protein 3): biochemical pActivity 4.8

Compound: WAY-299230
